Organism: Mus musculus
Source: Alliance of Genome Resources disease annotations
Evidence codes: IEA electronic annotation

Associated genes (1):
- Crb2 (crumbs family member 2): implicated via orthology, IEA based on CRB2 (Hsa)

Disease: focal segmental glomerulosclerosis 9
A focal segmental glomerulosclerosis that has material basis in an autosomal recessive mutation of the CRB2 gene on chromosome 9q33.3.
Identifier: DOID:0111134
Synonyms: FSGS9
Parent terms: is a autosomal recessive disease; is a focal segmental glomerulosclerosis
